Transcription factor: DMRT2 (doublesex and mab-3 related transcription factor 2)
Species: Homo sapiens
Database: ChEA3 tissue library, liver
Content: genes co-expressed with the factor in samples of this tissue

Co-expressed genes (300):
FXYD4, RP11-468N14.1, USP40, DEFA6, UMOD, UGT1A2P, PROSER1, RP13-644M16.5, UGT2B17, LYRM2, UGT2B7, FOXI2, CTD-2005D20.1, RP13-644M16.1, RPL17P11, SPOPL, AC114812.5, UGT1A10, UGT2B26P, UGT2A3, UGT2B15, UGT1A4, ATP6V1G3, UGT2A1, UGT1A3,
SLC22A8, ATP6V0A4, UGT1A6, RP11-468N14.3, RP11-1267H10.3, UGT1A1, UGT1A9, UGT1A11P, RP11-1267H10.1, RP11-468N14.5, DNAJB3P, RP11-468N14.09, RP11-468N14.7, RP11-1267H10.2, AQP6, RP11-704M14.2, UGT1A13P, CLCNKB, SLC4A9, UGT2B29P, RP11-690G19.4, FOXI1, SLC22A6, ANKRD36BP2, UGT2B27P,
RP11-468N14.6, RP11-813N20.2, RP11-790I12.4, UGT2A3P7, RP11-401E5.2, UGT2B4, RP11-618I10.3, SLC12A1, CRTAC1, PRSS27, UGT1A12P, RP11-1267H10.4, AQP2, RP11-790I12.6, PENK, AC114812.9, PAK5, RP11-618I10.4, RP11-618I10.1, TMPRSS15, MROH2A, RETNLB, UGT2B10, RP11-468N14.11, AC114812.10,
SCGB2A1, C6orf58, RP11-443C10.3, MYLK3, UGT1A8, MS4A12, GIP, ZNF773, C17orf78, RP11-468N14.4, NPHS2, TMEM252, MLN, RP13-644M16.4, TMEM174, ATP6V1B1, AOC1, VDAC1P13, LCT, SLC22A2, RP11-289A15.1, DEFA5, MTHFD2P6, RP11-546M4.1, CTD-2535L24.2,
MAL, TPT1P8, RP11-107C10.1, AC012066.1, AC013410.1, TMEM72, IFNWP15, RPL23AP29, ALDH7A1P2, RP11-759A9.2, RP11-738O11.12, PPATP1, TAS2R39, RP11-50B3.1, KATNBL1P6, RPL5P14, UNC93B5, NIP7P2, CCT7P2, AC017028.1, NXPE4, RP11-174O3.4, AC017079.3, AC138645.2, THAP12P4,
RP13-644M16.2, MIOX, RPS20P1, RP11-81M19.3, CLCNKA, GTF3AP5, RP4-669B10.6, RP11-109M19.4, OR2AE1, NQO1, RPL18P11, AC009961.5, PARD3B, RPL5P7, DDX3P2, CTAGE12P, RP11-159H10.1, RP11-731D1.3, AC009948.7, SLC25A51P1, RPL6P2, RPS6P22, TMEM52B, HOXB9, HYDIN2,
SPCS2P3, AC007386.3, AC006960.5, OR1L6, ZNF705D, AC073150.6, TMEM213, AC091633.2, PPP2R2DP1, NDUFB4P4, SETP21, MTCO1P30, PPA2, RPL23AP35, PERP, RSPH6A, DYNLT3P2, RP11-109L13.5, SLC5A1, RP11-263I1.1, RP11-393N21.1, AK6P1, CTA-313A17.2, RPS3P7, AC007041.2,
RP11-74E24.2, RP11-520B13.8, HSD11B2, NKX3-2, TPM3P7, BRS3, AXIN2, CTC-559E9.9, AC064836.3, RP5-972B16.2, RIMKLBP1, CTBP2P7, SPDYE4, HMGN1P28, RPSAP54, CLDN8, NT5C1B-RDH14, BTG4, OR5AW1P, GPS2P1, RP11-467L19.11, AC009303.3, BNIP3P27, HMGN1P12, ATP5MC1P3,
CDY2A, RP11-374M1.10, RP11-290L7.3, CTC-398G3.6, SLC9A2, JAG1, MTCO1P31, ENPP7P14, AC018442.1, RPL5P16, RP11-614F17.1, HMGA1P8, AC006355.3, AC109829.1, AC073109.2, RPL7P14, CTD-3199J23.6, RP11-241F15.5, RP11-525G12.1, OR4B2P, RP4-733B9.1, VCF2, AC073551.1, AC004945.1, SDHDP2,
SGPP2, RP11-529A4.12, RP1-96H9.5, RPL12P10, RNF43, SPATA31D5P, SUPT4H1, SERPINB5, HOXB8, SEPTIN10P1, PHB1P6, RP11-844P9.4, AQP12B, HMGB1P16, RP11-142I2.1, GPI, DNAI2, PSMC1P9, NKD1, TAS2R38, AC003006.7, GTF2IP14, MTCO1P1, HPCA, PMFBP1,
GAPDHP47, RPL23AP90, BCAP31P2, FCRL5, AC104058.1, UGT2B11, ALDOAP1, RP3-400B16.2, BMP4, IFNNP, ERICH3, RP11-1084J3.3, NPM1P40, AIF1L, RP11-468N14.10, GLB1L2, RP11-433P17.1, MTRNR2L7, MORF4L1P5, CTB-79E8.3, RAB6D, SRP68P1, CICP22, AC018892.9, POLHP1,
SLC26A3, EEF1A1P5, STYXL2, CTC-471F3.5, YWHABP1, RP5-1120P11.4, HS3ST5, RP11-198M15.1, AC004854.5, YBX1P8, ATP6V0E1P1, FXYD3, ZSCAN5B, NANOGP4, CNN2P6, RP11-792A8.1, AC013410.2, RP11-307P22.1, BAZ2B, OR2A2, HSPA8P5, FAT1, RP11-798G7.4, RP11-307E17.9, MTND6P15
